Organism: Homo sapiens
Source: Enrichr library lncHUB lncRNA Co-Expression
Set type: genes whose expression correlates most with the named gene across public RNA-seq samples
Resource: https://amp.pharm.mssm.edu/lnchub/

Genes (100):
FUOM, TKFC, CPN2, MAT1A, PKLR, SLC22A7, APOC4, IL27, SLC10A1, SLC2A2, UPB1, GLYCTK, SERPIND1, HSD11B1, ST20-MTHFS, MTHFS, PROC, APOC3, KNG1, PIPOX, MASP2, AMBP, PCYT2, F2, GCK,
ASGR1, ANG, ABCG5, CDO1, AGXT, SMLR1, TF, APOC1, CFHR2, APOH, PROK1, RBP4, FETUB, DCXR, F10, HORMAD2, PON1, INHBC, MST1, MLXIPL, DAO, F13B, CFHR1, RTP3, CYP4F2,
GBP7, PXMP2, CPB2, APOA5, HCN3, ABCB4, APOC4-APOC2, ABCA6, CA5A, HAO1, ACOT12, HSD17B13, NR1I3, SLC22A25, C8A, FMO3, APCS, HJV, PECR, ITIH1, ABCC6, CLDN14, ADH4, CYP2A13, HSD17B6,
TFR2, SLC38A3, PFKFB1, AQP9, UGT2B10, SLC22A1, SERPINA4, SERPINA10, CYP7A1, CYP8B1, HPR, OXER1, SERPINC1, SLC27A5, AGMO, ADH1A, LEAP2, ABCG8, F12, HAAO, F9, PLG, EPHX1, CCL16, GCKR

Gene list: LINC02029
